Organism: Homo sapiens
Source: CellMarker 2.0
Tissue: Stomach
Condition: Gastric Cancer

Marker genes (8):
- CD24 (CD24 molecule): experiment (PMID 21882047)
- CD44 (CD44 molecule (IN blood group)): experiment (PMID 21448722, 21882047, 23833643, 27323782, 30726523, 32753649); review (PMID 27640754, 32370770)
- CD44v8-10: experiment (PMID 24618343)
- DLL4 (delta like canonical Notch ligand 4): experiment (PMID 32753649)
- EPCAM (epithelial cell adhesion molecule): experiment (PMID 21448722)
- ITGA6 (integrin subunit alpha 6): reported as CD49f; experiment (PMID 24015244)
- LGR5 (leucine rich repeat containing G protein-coupled receptor 5): experiment (PMID 32753649)
- PROM1 (prominin 1): reported as CD133; experiment (PMID 24062002, 32753649)

Cell type: Cancer stem cell, Stomach, Gastric Cancer
Papers: Cancer spheres from gastric cancer patients provide an ideal model system for cancer stem cell research. Cellular and molecular life sciences : CMLS 2011 (PMID 21448722) | Identification of CD44+CD24+ gastric cancer stem cells. Journal of cancer research and clinical oncology 2011 (PMID 21882047) | CD44(+) gastric cancer cells with stemness properties are chemoradioresistant and highly invasive. Oncology letters 2013 (PMID 23833643) | CD49f(high) cells retain sphere-forming and tumor-initiating activities in human gastric tumors. PloS one 2013 (PMID 24015244) | [Effect of RNA interference inhibition to expression of CD133 on tumor cell biological characteristics in KATO-III CD133(+) cells of human gastric cancer]. Zhonghua wei chang wai ke za zhi = Chinese journal of gastrointestinal surgery 2013 (PMID 24062002) | CD44v8-10 is a cancer-specific marker for gastric cancer stem cells. Cancer research 2014 (PMID 24618343) | Prognostic significance of CD44 in human colon cancer and gastric cancer: Evidence from bioinformatic analyses. Oncotarget 2016 (PMID 27323782) | CD44: More than a mere stem cell marker. The international journal of biochemistry & cell biology 2016 (PMID 27640754)
